Organism: Homo sapiens
Source: Enrichr library DSigDB
Set type: genes related to a drug: targets, kinase assay hits, perturbation signatures and literature links
Resource: http://tanlab.ucdenver.edu/DSigDB/DSigDBv1.0/

Genes (97):
- STK33 (serine/threonine kinase 33)
- GSK3B (glycogen synthase kinase 3 beta)
- CASP2 (caspase 2)
- KCNH2 (potassium voltage-gated channel subfamily H member 2)
- MAPK1 (mitogen-activated protein kinase 1)
- LDLR (low density lipoprotein receptor)
- TDP1 (tyrosyl-DNA phosphodiesterase 1)
- LPIN2 (lipin 2)
- ABCC2 (ATP binding cassette subfamily C member 2)
- LMNB1 (lamin B1)
- BAX (BCL2 associated X, apoptosis regulator)
- ABCA1 (ATP binding cassette subfamily A member 1)
- AKT1 (AKT serine/threonine kinase 1)
- FASN (fatty acid synthase)
- TGFB1 (transforming growth factor beta 1)
- HMOX1 (heme oxygenase 1)
- CDC42 (cell division cycle 42)
- NR3C1 (nuclear receptor subfamily 3 group C member 1)
- CYP2C19 (cytochrome P450 family 2 subfamily C member 19)
- NR1I2 (nuclear receptor subfamily 1 group I member 2)
- CDKN1B (cyclin dependent kinase inhibitor 1B)
- TP53 (tumor protein p53)
- PPARG (peroxisome proliferator activated receptor gamma)
- CASP6 (caspase 6)
- SMN1 (survival of motor neuron 1, telomeric)
- KRAS (KRas proto-oncogene, GTPase)
- EHMT2 (euchromatic histone lysine methyltransferase 2)
- AR (androgen receptor)
- RAC1 (Rac family small GTPase 1)
- RHOB (ras homolog family member B)
- GAPDH (glyceraldehyde-3-phosphate dehydrogenase)
- LPA (lipoprotein(a))
- PARVB (parvin beta)
- CYP2C9 (cytochrome P450 family 2 subfamily C member 9)
- CYP2C8 (cytochrome P450 family 2 subfamily C member 8)
- NRAS (NRAS proto-oncogene, GTPase)
- CCND3 (cyclin D3)
- APOB (apolipoprotein B)
- PTGS2 (prostaglandin-endoperoxide synthase 2)
- CDK2 (cyclin dependent kinase 2)
- CYP19A1 (cytochrome P450 family 19 subfamily A member 1)
- BCL2L11 (BCL2 like 11)
- CASP3 (caspase 3)
- ABCB11 (ATP binding cassette subfamily B member 11)
- CASP8 (caspase 8)
- FASLG (Fas ligand)
- CCND1 (cyclin D1)
- MDM2 (MDM2 proto-oncogene)
- TH (tyrosine hydroxylase)
- FAS (Fas cell surface death receptor)
- H2AX (H2A.X variant histone)
- RHOA (ras homolog family member A)
- CYP2D6 (cytochrome P450 family 2 subfamily D member 6 (gene/pseudogene))
- SREBF2 (sterol regulatory element binding transcription factor 2)
- HRAS (HRas proto-oncogene, GTPase)
- BIRC5 (baculoviral IAP repeat containing 5)
- EGFR (epidermal growth factor receptor)
- TG (thyroglobulin)
- MMP2 (matrix metallopeptidase 2)
- AKAP7 (A-kinase anchoring protein 7)
- CTNNB1 (catenin beta 1)
- RAF1 (Raf-1 proto-oncogene, serine/threonine kinase)
- ABCB1 (ATP binding cassette subfamily B member 1)
- SMARCA2 (SWI/SNF related BAF chromatin remodeling complex subunit ATPase 2)
- SMN2 (survival of motor neuron 2, centromeric)
- CYP3A4 (cytochrome P450 family 3 subfamily A member 4)
- PON3 (paraoxonase 3)
- MDM4 (MDM4 regulator of p53)
- STEAP2 (STEAP2 metalloreductase)
- CASP9 (caspase 9)
- MMP9 (matrix metallopeptidase 9)
- CD44 (CD44 molecule (IN blood group))
- CENPF (centromere protein F)
- PTEN (phosphatase and tensin homolog)
- APOA1 (apolipoprotein A1)
- NFE2L2 (NFE2 like bZIP transcription factor 2)
- GAP43 (growth associated protein 43)
- EGF (epidermal growth factor)
- BCL2 (BCL2 apoptosis regulator)
- LEF1 (lymphoid enhancer binding factor 1)
- VDR (vitamin D receptor)
- EAF2 (ELL associated factor 2)
- INSIG1 (insulin induced gene 1)
- CYP1A2 (cytochrome P450 family 1 subfamily A member 2)
- TNFSF10 (TNF superfamily member 10)
- CHEK1 (checkpoint kinase 1)
- ACTA2 (actin alpha 2, smooth muscle)
- IDH1 (isocitrate dehydrogenase (NADP(+)) 1)
- FDFT1 (farnesyl-diphosphate farnesyltransferase 1)
- MAPK3 (mitogen-activated protein kinase 3)
- RAP1A (RAP1A, member of RAS oncogene family)
- SLCO1B1 (solute carrier organic anion transporter family member 1B1)
- HMGCR (3-hydroxy-3-methylglutaryl-CoA reductase)
- ANK2 (ankyrin 2)
- CDKN1A (cyclin dependent kinase inhibitor 1A)
- NR0B1 (nuclear receptor subfamily 0 group B member 1)
- RB1 (RB transcriptional corepressor 1)

Set: lovastatin CTD 00006225
